Set: CVT complex
Species: Homo sapiens
Database: Enrichr library Jensen COMPARTMENTS
Set type: proteins located in a subcellular compartment
Resource: http://compartments.jensenlab.org/

Genes (87):
ADA, ADO, ADORA3, APCDD1, APEX1, APP, ATG12, ATG13, ATG9A, BCL2, BCS1L, BHMT, CBS, CCZ1, CCZ1B, CD83, CKLF, CLNK, CPB2, DEFA1, DEFA1B, DEFA3, DPM1, EAPP, EZR,
FLVCR2, FSCN1, GABARAPL1, GABARAPL2, GDF5, GP2, HAND2, HAO1, HARS2, HAUS3, HIF1AN, HMGB2, HMOX2, HOPX, HPD, IHH, IMMT, IRF6, ITGA2, JAK2, LDB3, LIF, MAGEA3, MGMT, MTHFR,
NBR1, NGLY1, PES1, PGPEP1, PREB, PREP, PRKAA2, RB1CC1, RBPJ, RBPJL, REXO4, RGN, SATB2, SCD, SCN5A, SEC13, SEC24B, SGO1, SLC13A2, SLC13A5, SLC22A16, SMOC1, SMPD2, STX5, TECR,
TRAPPC10, TRAPPC2B, TRAPPC3, TRAPPC8, TRAPPC9, UGT2B15, ULK1, VPS45, VTI1B, WIPI1, WIPI2, ZBTB20
